Gene set: cajal body
Species: Homo sapiens
Database: Harmonizome dataset COMPARTMENTS Curated Protein Localization Evidence Scores
Description: A class of nuclear body, first seen after silver staining by Ramon y Cajal in 1903, enriched in small nuclear ribonucleoproteins, and certain general RNA polymerase II transcription factors; ultrastructurally, they appear as a tangle of coiled, electron-dense threads roughly 0.5 micrometers in diameter; involved in aspects of snRNP biogenesis; the protein coilin serves as a marker for Cajal bodies. Some argue that Cajal bodies are the sites for preassembly of transcriptosomes, unitary particles involved in transcription and processing of RNA. (Gene Ontology, GO_0015030)
Set type: cellular component
Association: protein-cellular component associations by integrating evidence from manual literature curation
Measurement: association by literature curation

Genes (46):
AK6, PRPF31, DDX42, ISG20, HINFP, DDX20, WRAP53, ICE1, XPO1, ELL, SMN2, SMN1, ZPR1, LSM10, LSG1, CDK2, ICE2, SNRPC, NHP2, FRG1, USPL1, GEMIN4, SRRM2, DKC1, GAR1,
RDM1, EAF1, ANKS1B, TGS1, PHAX, OIP5, NPAT, COIL, ZNF473, ZC3H8, SMNDC1, TRIM22, NOP58, FBLL1, SART1, EFTUD2, U2AF1, PRPF4, PRPF3, FBL, NOLC1
